NAD+ biosynthetic process via the salvage pathway
Drosophila melanogaster, Gene Ontology annotations

The chemical reactions and pathways resulting in the formation of nicotinamide-adenine dinucleotide (NAD+) from vitamin B3 derivatives (including nicotinic acid (NA) and nicotinamide (NAM)), beta-nicotinamide D-ribonucleotide (NMN), nicotinamide riboside (NR) or nicotinate riboside (NAR), without de novo synthesis.

Identifier: GO:0034355
Synonyms: NAD biosynthetic process via the salvage pathway; NAD salvage; NAD salvage pathway
Parent terms: is a NAD+ biosynthetic process; is a pyridine nucleotide salvage; is a purine nucleotide salvage
Aspect: biological process
Evidence codes: IBA biological aspect of ancestor; IMP mutant phenotype; TAS traceable author statement

Genes annotated directly (7):
- Nmnat (Nicotinamide mononucleotide adenylyltransferase): involved in, IMP PMID:36476387; IBA
- Nadsyn (NAD synthetase): involved in, IMP PMID:36476387
- Naprt (Nicotinate phosphoribosyltransferase): involved in, TAS PMID:36476387; IBA
- Naam (Nicotinamide amidase): involved in, TAS (occurs in FBbt:00005222) PMID:36417522; TAS PMID:36476387
- CG16758 (uncharacterized protein): involved in, IBA
- CG18128 (uncharacterized protein): involved in, IBA
- CG12016 (uncharacterized protein): involved in, TAS PMID:36476387
